Structure: lateral longitudinal fasciculus
Species: Danio rerio
Database: Alliance of Genome Resources curated wild-type expression
Description: The lateral longitudinal fascicule is an ascending bundle of axons. The LLF contains fibers of the auditory and mechanosensory systems which originate in the primary sensory brainstem nuclei and terminate in the torus semicircularis.   The LLF lies dorsal to the superior reticular formation, adjacent to the ventral rhombencephalic commissure.  The LLF becomes displaced more laterally as it approaches the torus semicircularis.  The LLF is homologous to the mammalian lateral lemniscus.
Identifier: ZFA:0000534
Synonyms: lateral lemniscus; lateral longitudinal fascicle; lateral longitundinal fasciculus
Parent terms: is a brainstem and spinal white matter; part of medulla oblongata
Aspect: zebrafish anatomy

Genes expressed here (9):
- alcama (activated leukocyte cell adhesion molecule a): (Hatching:Long-pec, immunohistochemistry) PMID:10102505; (Larval:Day 4, immunohistochemistry) PMID:10102505; 1 more
- ghsra (growth hormone secretagogue receptor a): (Adult, RNA in situ) PMID:20138234
- ghsrb (growth hormone secretagogue receptor b): (Adult, RNA in situ) PMID:20138234
- id2a (inhibitor of DNA binding 2a): (Adult, RNA in situ) PMID:26107416
- id3 (inhibitor of DNA binding 3): (Adult, RNA in situ) PMID:26107416
- id4 (inhibitor of DNA binding 4): (Adult, RNA in situ) PMID:26107416
- ppp1r1b (protein phosphatase 1, regulatory (inhibitor) subunit 1B): (Adult, immunohistochemistry) PMID:27540357
- prl2 (prolactin 2): (Adult, RNA in situ) PMID:19584915
- scn1ba (sodium channel, voltage-gated, type I, beta a): (Larval:Day 4, immunohistochemistry) PMID:17623064; (Larval:Day 5, immunohistochemistry) PMID:17623064; 3 more
